BUD13 HepG2
Homo sapiens, ENCODE eCLIP, as collected in the RBP Gene Set Collection v1.0

Content: genes whose RNA carries reproducible eCLIP peaks of the protein in the named cell line

Bound RNAs (1999):
A1CF, AAMP, AARS1, AARS2, ABAT, ABCA1, ABCA13, ABCA7, ABCB6, ABCC1, ABCC2, ABCC6, ABCC6P1, ABCD4, ABCF1, ABHD14A-ACY1, ABLIM1, ACAA1, ACACA, ACAD10, ACAD11, ACADVL, ACAP3, ACBD3, ACIN1,
ACLY, ACOX1, ACSF3, ACSL3, ACSL4, ACSS2, ACSS3, ACTB, ACTG1, ACTN1, ACTN4, ACY1, ADAR, ADIPOR2, ADISSP, ADRM1, ADSL, AEBP2, AEN, AFDN, AFF4, AGAP1, AGAP3, AGFG1, AGFG2,
AGRN, AGT, AHCY, AIFM2, AIMP1, AJUBA, AK3, AKAP1, AKAP17A, AKAP8, AKAP8L, AKR1A1, AKR1C3, AKT1, ALDH2, ALDH4A1, ALDOA, ALG3, ALYREF, AMBP, AMBRA1, AMD1, AMDHD2, AMPD2, AMT,
ANAPC5, ANGPTL8, ANKFY1, ANKHD1, ANKHD1-EIF4EBP3, ANKLE2, ANKRD10, ANKRD11, ANKRD13D, ANKRD17, ANKS1A, ANKZF1, ANP32B, AOPEP, AP1G1, AP1G2, AP2A2, AP3D1, APEH, APLP2, APOA2, APOB, APOC1, APOC3, APRT,
ARAP1, ARFGAP1, ARFGAP2, ARFGEF2, ARFIP2, ARGLU1, ARHGAP17, ARHGAP35, ARHGEF1, ARHGEF10L, ARHGEF16, ARHGEF17, ARHGEF28, ARHGEF40, ARHGEF7, ARID1A, ARID2, ARID3A, ARID4A, ARIH2, ARL16, ARL4D, ARL6IP4, ARMC5, ARMC6,
ARMH4, ARPC4, ARPC4-TTLL3, ARRB2, ARVCF, ASB1, ASGR1, ASGR2, ASL, ASMTL-AS1, ASPSCR1, ASXL1, ASXL2, ATAD2, ATAD2B, ATAD3B, ATF4, ATG16L1, ATG4B, ATL2, ATP13A1, ATP2A2, ATP5F1A, ATP5F1C, ATP5F1D,
ATP5MC3, ATP5ME, ATP6V0B, ATP7B, ATXN2, ATXN2L, AUP1, AVPI1, AXIN2, B4GALNT4, B4GALT5, BAG6, BAIAP2L2, BAX, BAZ1A, BAZ1B, BAZ2A, BBC3, BCAM, BCAR1, BCAR3-AS1, BCCIP, BCKDK, BCL2L2, BCL2L2-PABPN1,
BCL6, BCL9L, BCR, BHLHE40, BIRC6, BLTP2, BMP4, BMS1, BNIP3, BPIFB2, BRAT1, BRD2, BRD3, BRD4, BRD8, BRD9, BRPF3, BRWD1, BSDC1, BTAF1, BTBD19, BTF3, BUB1, BUD23, C19orf48P,
C1orf122, C2, C20orf96, C2orf42, C2orf72, CABIN1, CAD, CALCRL-AS1, CALD1, CALM2, CALM3, CAMK2N1, CAMKK2, CAMSAP3, CANX, CAPN10, CAPN15, CARD10, CARHSP1, CARS2, CASC3, CBFA2T2, CBX2, CBX4, CCAR1,
CCDC102B, CCDC142, CCDC183, CCDC47, CCDC50, CCDC93, CCN2, CCNB1IP1, CCNI, CCNL1, CCNL2, CCT2, CCT6A, CCT7, CD151, CD164, CDC23, CDC25B, CDC37, CDC42BPB, CDC45, CDC73, CDK1, CDK2, CDK5RAP3,
CDK6, CDK9, CDKN1A, CDKN1B, CDS2, CDT1, CEBPZ, CEMIP, CENPT, CENPV, CENPX, CEP170B, CEP250, CERS2, CERS4, CFAP298, CFAP298-TCP10L, CFLAR, CHASERR, CHCHD5, CHD1, CHD1L, CHD2, CHD4, CHD6,
CHD7, CHD8, CHDH, CHERP, CHKA, CHKB, CHKB-CPT1B, CHMP1A, CHMP4B, CHPF, CHRD, CHST15, CHTF18, CIAO1, CIAO2B, CIC, CIRBP, CISD3, CITED2, CIZ1, CKB, CLASP1, CLASRP, CLCN6, CLK1,
CLK2, CLK3, CLSTN3, CLTC, CLUH, CLUHP3, CMIP, CNN3, CNOT1, CNOT9, CNP, COASY, COG4, COG8, COL18A1, COL27A1, COL2A1, COL9A2, COL9A3, COQ8B, COX19, CP, CPAP, CPSF1, CPSF4,
CPSF7, CRACR2B, CREB3L2, CREBBP, CREBZF, CRELD1, CRIM1, CRKL, CROCCP2, CRYBB2P1, CSE1L, CSF3R, CSK, CSNK1D, CSNK1E, CSNK1G2, CSNK2A1, CSNK2B, CSRNP1, CTBP1, CTDSP1, CTDSP2, CTNNA1, CTNNB1, CTNNBL1,
CTSA, CTSB, CTSH, CTTN, CUL1, CUL4A, CWC25, CX3CL1, CYB5R3, CYBA, CYC1, CYFIP1, CYP27A1, CYP2W1, CYP4F12, CYP4F3, CYTH2, D2HGDH, DAB2IP, DAZAP1, DBI, DBNL, DCAF11, DCAF8, DCBLD1,
DCTN4, DCTN5, DDB1, DDB2, DDC, DDIT4, DDRGK1, DDX1, DDX17, DDX18, DDX21, DDX24, DDX27, DDX3X, DDX41, DDX42, DDX5, DDX54, DDX56, DECR2, DEF8, DENND4B, DENND5A, DESI1, DGAT1,
DGCR8, DGKD, DGKG, DHFR, DHPS, DHRS2, DHRS3, DHX15, DHX30, DHX38, DHX9, DIDO1, DIP2A, DIP2B, DKC1, DLC1, DLG1, DLG5, DLGAP4, DMTF1, DMWD, DNAAF5, DNAAF9, DNAJA2, DNAJA3,
DNAJB1, DNAJC11, DNAJC5, DNAJC7, DNM2, DNMT1, DNMT3A, DNPEP, DNTTIP1, DOCK5, DOK4, DOT1L, DPH1, DPH7, DPP3, DPP8, DPYSL2, DSP, DTYMK, DUS1L, DUSP1, DUSP6, DVL2, DVL3, DYNC1LI2,
DYNC2I2, E2F1, E2F3, E2F4, EARS2, ECD, ECHS1, ECI1, ECI2, ECPAS, EDC4, EDF1, EEF1A1, EEF1B2, EEF1D, EEF2K, EEIG1, EFNA1, EFTUD2, EGF, EGFL8, EGFR, EHMT1, EHMT2, EIF2B4,
EIF3B, EIF3G, EIF3I, EIF4A1, EIF4A2, EIF4B, EIF4G1, EIF5, EIF5A, EIF5B, EIF6, ELAC2, ELF1, ELL, ELL2, ELMO2, ELP1, ELP2, EMC9, EMILIN2, EML3, EML4, ENGASE, ENO1, ENO2,
ENTPD4, ENTPD5, ENTPD6, EP300, EP400, EPB41, EPB41L4A-AS1, EPHB4, EPN1, EPS8L2, EPS8L3, ERBB3, ERCC2, ERCC3, ERLIN2, ERO1A, ERRFI1, ESPL1, ESPN, ESRP2, ETF1, ETFB, ETS2, ETV5, EWSR1,
EXOC3L4, EXOC7, EXOSC2, EXOSC4, EZH2, F5, F7, FAAP100, FABP1, FADS1, FADS2, FAM135A, FAM169A, FANCA, FARP1, FARSA, FASN, FASTK, FASTKD4, FBRS, FBRSL1, FBXO17, FBXO2, FBXO22, FBXO31,
FBXO41, FBXW5, FDFT1, FDPS, FDXR, FGFR1, FGFR3, FGFR4, FGG, FHIP2B, FIP1L1, FKBP10, FKBP2, FLCN, FLNA, FLNB, FMNL2, FNBP4, FNDC3B, FNIP1, FOSL2, FOXA1, FOXN3, FOXP1, FOXP4,
FOXRED1, FPGS, FRAS1, FREM1, FSAF1, FTCD, FTH1, FTL, FXYD2, FXYD6-FXYD2, FZR1, G2E3, G3BP2, GADD45A, GADD45GIP1, GALE, GALT, GANAB, GAPDH, GAS5, GATAD1, GATC, GBA2, GCDH, GCKR,
GCN1, GDF15, GDI1, GFPT1, GGA2, GGA3, GGT7, GID8, GIGYF1, GIGYF2, GIPC1, GK, GLDC, GLUL, GLYCTK, GLYR1, GMDS, GMNN, GMPPA, GMPR2, GNB1, GNL3, GOLGA2, GOLGA3, GOSR2,
GPAA1, GPAM, GPATCH8, GPBP1L1, GPI, GPR35, GPS2, GPT2, GPX3, GPX4, GRAMD1A, GRB7, GREB1, GRHPR, GRSF1, GRTP1, GRWD1, GSE1, GSK3A, GSN, GSTO1, GTF3C1, GTF3C2, GTF3C5, GTPBP1,
GTPBP2, GTPBP3, GTPBP4, GTPBP6, GUCD1, GUK1, GUSBP11, H2AZ1, H3-3A, H3-3B, HACL2, HAUS4, HAUS5, HCFC1, HDAC1, HDAC10, HDAC2, HDAC3, HDAC5, HDAC6, HDGF, HDGFL2, HDHD3, HDLBP, HEATR3,
HECTD1, HELLS, HEPACAM, HERC2, HERC2P2, HERPUD1, HES1, HES4, HEXA, HGD, HGFAC, HGS, HHEX, HIF1AN, HJURP, HK2, HLA-C, HLF, HM13, HMGA1, HMGCR, HMGN1, HMGN2, HMGXB4, HNF1A,
HNF4A, HNRNPA1, HNRNPA2B1, HNRNPA3, HNRNPAB, HNRNPC, HNRNPF, HNRNPH1, HNRNPH3, HNRNPL, HNRNPU, HNRNPUL2, HNRNPUL2-BSCL2, HOXA3, HP1BP3, HPS1, HSD17B4, HSD17B7, HSP90AA1, HSP90AB2P, HSP90B1, HSPA8, HSPA9, HSPBP1, HSPD1,
HSPG2, HTT, HUWE1, HYAL1, HYAL2, HYOU1, IARS1, IBTK, ID1, ID2, ID3, IER3, IFT140, IGDCC3, IGF1R, IGF2, IGF2BP1, IGF2BP2, IGF2BP3, IGF2R, IGFBP1, IL17RB, IL1R1, IL4R, IL6ST,
ILF2, ILF3, ILKAP, IMP4, INAVA, INF2, INO80, INS-IGF2, INTS1, INTS10, INTS11, INTS15, INTS6, IPO4, IPO9, IQSEC1, IRAK1, IRAK2, IRF2BP2, IRF3, IRX3, ISCU, IST1, ITCH, ITFG2,
ITGA2, ITIH3, ITPA, ITPR2, ITPRID2, ITPRIPL1, IVD, IWS1, JAG1, JMJD8, JPT1, JTB, KANK1, KANSL1, KARS1, KAT2A, KAZALD1, KDM2A, KDM2B, KDM3A, KDM4C, KDM5A, KDM5C, KDM5D, KDM6B,
KDM7A, KEAP1, KHDC4, KHDRBS1, KHNYN, KIAA0319L, KIF13A, KIF18B, KIF1B, KIF1C, KIF22, KIF23, KIF5B, KIFC1, KIFC2, KLF10, KLF3, KLF6, KLHDC4, KLHL21, KMT2B, KMT2D, KNOP1, KPNB1, KRI1,
KRT18, KRT8, KSR1, KYAT1, L3MBTL1, LAMA5, LAMB1, LARP1, LARP4B, LAS1L, LCAT, LDHA, LDLR, LDOC1, LENG8, LGR4, LIG1, LIMD1, LIMK2, LIN28B, LIN54, LINC-PINT, LINC00910, LINC01348, LINC02754,
LMF2, LMO7, LONP1, LONRF3, LPCAT1, LPCAT4, LPIN2, LPIN3, LRBA, LRP1, LRP5, LRPAP1, LRPPRC, LRRC45, LRRC59, LRRC61, LRRC8D, LSS, LTAP1, LTBP3, LTBR, LUC7L, LUC7L3, LZTR1, LZTS2,
MACF1, MACROH2A1, MAFG, MAGED1, MALSU1, MAN2A2, MAN2C1, MANF, MAP2K3, MAP3K2, MAP4K3, MAPK12, MAPK14, MAPK8IP3, MARCKS, MARCKSL1, MARS1, MAST2, MAT1A, MAT2A, MATR3, MAU2, MAX, MBD1, MBD6,
MBTD1, MCF2L, MCL1, MCM3, MCM3AP, MCM4, MCM5, MCM7, MCM8, MCMBP, MCRIP2, MCTS2, MDH1, MED1, MED24, MED25, MED28, METTL22, METTL3, MGAT4B, MGAT5, MGRN1, MIA2, MIB2, MID1IP1,
MIDN, MIF, MINK1, MIR1292, MIR3064, MIR4517, MIR636, MIR6758, MIR6773, MIR6787, MIR6805, MIR6824, MIR6840, MIR6847, MIR7109, MIR7703, MIR877, MKNK2, MLEC, MLF2, MLLT10, MLLT6, MLX, MLXIPL, MMD,
MMS19, MOGAT3, MON1B, MOV10, MPHOSPH10, MPRIP, MRI1, MROH1, MRPL14, MRPL27, MRPL28, MRPL38, MRPL4, MRPL55, MRPS25, MRPS26, MRPS5, MRS2, MRTO4, MSMO1, MST1, MST1P2, MTA2, MTAP, MTDH,
MTG1, MTHFD1, MTHFD1L, MTMR4, MTR, MTSS1, MTSS2, MTTP, MTX2, MUS81, MVD, MXRA8, MYBL2, MYC, MYCBP2, MYH10, MYL6, MYL6B, MYO10, MYO18A, MYO19, MYO5C, MYPOP, NAB2, NACA,
NADK, NAGPA, NAP1L4, NAPB, NAPRT, NARF, NASP, NAXD, NBEAL2, NBPF1, NBPF11, NBR1, NCKAP1, NCLN, NCOA4, NCOA5, NCOR1, NCOR2, NCR3LG1, NDRG1, NDUFA10, NDUFA11, NDUFA13, NDUFAB1, NDUFAF8,
NDUFS1, NDUFS2, NDUFV2, NECAB3, NECAP2, NEDD4L, NEDD9, NELFCD, NELFE, NEMF, NEU4, NF1, NFAT5, NFATC2IP, NFIA, NFKBIA, NFKBIZ, NFRKB, NFYA, NFYC, NGDN, NGEF, NGLY1, NHERF1, NHSL1,
NIBAN2, NINL, NIP7, NIPSNAP1, NISCH, NKD1, NKTR, NME3, NMT1, NOB1, NOC2L, NOL11, NOL12, NOL4L, NOL6, NOL7, NOMO1, NONO, NOP16, NOP2, NOP56, NOP58, NOP9, NOTUM, NPAS2,
NPC1, NPDC1, NPEPL1, NPHP3-ACAD11, NPIPA1, NR0B2, NR1H3, NR2F2, NR6A1, NRBP1, NRF1, NSD2, NSFL1C, NSMF, NSUN2, NSUN5, NT5C3B, NUCLEOLIN, NUDC, NUDCD3, NUDT4, NUMA1, NUP188, NUP210, NUP85,
NUP98, OAF, OBSL1, OGFR, OGT, OPLAH, ORC6, OS9, OSBPL2, OSBPL9, OSGIN1, OTUB1, OTX1, OVCA2, OVOL2, P3H1, P3H3, P3H4, PABPC1L, PABPC4, PABPN1, PACSIN3, PAIP2, PANK2, PARP3,
PATZ1, PAWR, PAXX, PBRM1, PBX2, PCBP2, PCED1A, PCID2, PCK2, PCNA, PCNX3, PCSK6, PCYT2, PDAP1, PDF, PDIA4, PDIA5, PDK1, PDLIM7, PDRG1, PDXDC1, PDXDC2P, PDXDC2P-NPIPB14P, PEDS1, PEDS1-UBE2V1,
PEG3, PELP1, PEX10, PFAS, PFDN5, PFKFB4, PFKL, PFN1, PGAM1, PGAP6, PGF, PGK1, PGP, PHAF1, PHB2, PHC3, PHF1, PHF12, PHF14, PHF23, PHF5A, PHGDH, PHIP, PHKA2, PHKG2,
PHLDA1, PHLPP1, PHPT1, PHRF1, PHYHIPL, PHYKPL, PIAS4, PICALM, PIDD1, PIEZO1, PIGZ, PIK3R2, PIKFYVE, PILRB, PIM1, PIM3, PIP5K1A, PISD, PKD1, PKD1P2, PKD1P3, PKD1P5, PKD1P6, PKD1P6-NPIPP1, PKM,
PKMYT1, PKP4, PLAGL2, PLCG1, PLCXD1, PLEC, PLEKHA1, PLEKHB2, PLEKHG4, PLEKHH3, PLEKHJ1, PLIN2, PLK3, PLOD2, PLPP3, PLXNB1, PMF1, PMF1-BGLAP, PMM2, PNCK, PNN, PNPLA2, PNPLA3, PNRC2, POFUT1,
POLD1, POLD2, POLE, POLG, POLGARF, POLH, POLR1A, POLR2A, POLR2C, POLR2H, POLR3E, POM121, POR, PPAN, PPAN-P2RY11, PPIA, PPIF, PPIG, PPM1G, PPP1CB, PPP1R10, PPP1R12A, PPP1R12C, PPP1R14B, PPP1R35,
PPP1R9A, PPP2R2D, PPP2R3B, PPP2R5E, PPP4R3A, PPP4R3B, PPP5C, PPP6R1, PPP6R2, PPT2-EGFL8, PRAG1, PREB, PRKAB2, PRMT1, PRMT2IP, PRMT5, PROC, PRODH2, PROX1, PRP4K, PRPF19, PRPF40A, PRPF6, PRPF8, PRPSAP1,
PRR12, PRR13, PRR14, PRRC2A, PRRC2B, PSMA3-AS1, PSMA7, PSMB1, PSMC4, PSMC5, PSMC6, PSMD11, PSMD2, PSME1, PSME2, PTBP1, PTCD3, PTGES2, PTK2, PTK7, PTMA, PTMS, PTOV1, PTP4A1, PTPN23,
PTPRA, PTPRF, PTPRH, PTPRS, PTTG1IP, PUF60, PUM1, PUS10, PVR, PVRIG2P, PWWP3A, PYCR2, QPCTL, QRICH1, QSOX2, RAB11B, RAB17, RAB4A, RAB5B, RAB5IF, RABGGTA, RABL6, RACK1, RAD21, RAD54L,
RAE1, RALGAPA2, RALY, RAN, RANBP10, RANBP3, RANGAP1, RAP1GAP, RAPGEF5, RARRES2, RASSF4, RAVER1, RBBP6, RBCK1, RBM14, RBM14-RBM4, RBM17, RBM19, RBM25, RBM28, RBM33, RBM39, RBM4, RBM5, RBM6,
RBP4, RCC1, RCOR1, RECQL4, RECQL5, RELA, RELT, REPIN1, RERE, REV1, REXO1, RFC1, RFFL, RFNG, RFWD3, RHBG, RHOT2, RHPN2, RICTOR, RIF1, RILPL1, RIPOR1, RNA5-8SP2, RNASET2, RNF10,
RNF103, RNF103-CHMP3, RNF121, RNF126, RNF149, RNF213, RNF31, RNF4, RNF40, RNF43, RNF44, RNPEPL1, RNU2-4P, RNU5A-8P, RNU6-1, RNU6-13P, RNU6-256P, RNU6-31P, RNU6-32P, RNU6-33P, RNU6-35P, RNU6-36P, RNU6-39P, RNU6-3P, RNU6-42P,
RNU6-45P, RNU6-46P, RNU6-4P, RNU6-6P, RNU6-9, ROCK2, RPL10, RPL10A, RPL12, RPL13, RPL13A, RPL18, RPL18A, RPL19, RPL21, RPL22L1, RPL23A, RPL27, RPL27A, RPL28, RPL29, RPL3, RPL31, RPL32, RPL35,
RPL36, RPL37, RPL37A, RPL38, RPL6, RPL7A, RPLP0, RPS10, RPS10-NUDT3, RPS12, RPS15A, RPS16, RPS17, RPS18, RPS19, RPS2, RPS20, RPS24, RPS26, RPS27, RPS27A, RPS28, RPS3, RPS3A, RPS6,
RPS6KA3, RPS7, RPS9, RPTOR, RRBP1, RREB1, RRM2, RRP1, RRP1B, RRP36, RRP7A, RSAD1, RSL1D1, RSPRY1, RSRC2, RTEL1, RTEL1-TNFRSF6B, RTKN, RUSC1, RUSF1, RXRA, SACK1G, SAE1, SAFB, SAFB2,
SAMD1, SAP30BP, SARDH, SARNP, SART1, SAT1, SAT2, SBF1, SBNO1, SCAF1, SCAF11, SCAF4, SCAMP3, SCAMP4, SCARB1, SCD, SCFD1, SCLY, SCN1A, SCN9A, SCO1, SCRIB, SCRN1, SCYL1, SEC13,
SEC16A, SEC23A, SEC23B, SEC31A, SEC61G, SELENOS, SEMA3B, SEMA4C, SENP3, SENP3-EIF4A1, SEPTIN11, SEPTIN2, SEPTIN9, SERBP1, SERPINA3, SERPINE1, SERPINF1, SESN1, SESN2, SETD5, SETDB1, SF3B1, SF3B2, SF3B3, SFPQ,
SFXN2, SGSH, SGSM2, SGTA, SH2B1, SH3BP4, SH3D19, SH3GL1, SH3PXD2A, SH3TC1, SHANK2, SHANK3, SHARPIN, SHB, SHC1, SHMT2, SHPK, SHROOM1, SIRAL2, SIRT7, SIVA1, SKIC2, SLBP, SLC12A4, SLC12A7,
SLC16A3, SLC17A9, SLC19A2, SLC1A5, SLC22A23, SLC22A31, SLC25A1, SLC25A10, SLC25A13, SLC25A3, SLC25A33, SLC25A5, SLC26A6, SLC2A3, SLC2A4RG, SLC2A8, SLC2A9, SLC30A1, SLC30A10, SLC35E2B, SLC38A2, SLC38A3, SLC38A5, SLC39A13, SLC39A5,
SLC3A2, SLC43A1, SLC5A6, SLC5A9, SLC6A8, SLC7A2, SLC7A5P2, SLC9A8, SMARCA1, SMARCA4, SMARCC1, SMARCD1, SMC1A, SMC4, SMC6, SMG1, SMG5, SMLR1, SMO, SMPD4, SMPD4BP, SMUG1, SNAPC4, SND1, SNHG1,
SNHG11, SNHG12, SNHG14, SNHG17, SNHG19, SNHG29, SNHG3, SNHG7, SNHG8, SNORD3B-1, SNRNP200, SNRNP48, SNRNP70, SNRPA, SNRPB, SNRPE, SNTB1, SNX1, SNX5, SNX6, SOCS1, SON, SORBS3, SORL1, SOX2-OT,
SOX9, SPAG9, SPATA13, SPG21, SPG7, SPHK1, SPIRE2, SPON2, SPOUT1, SPPL2B, SPRED2, SPRY1, SPSB3, SPTAN1, SPTBN1, SQLE, SQSTM1, SRC, SRCAP, SREBF1, SREBF2, SRGAP2, SRP54-AS1, SRPK1, SRRM1,
SRRM2, SRRT, SRSF1, SRSF10, SRSF11, SRSF2, SRSF3, SRSF5, SRSF6, SRSF7, SS18L1, SS18L2, SSR1, SSUH2, ST6GALNAC6, STAG1, STAG3L5P-PVRIG2P-PILRB, STAMBP, STARD13, STARD4, STAT2, STAT5B, STAT6, STAU1, STC2,
STK11, STK25, STK4, STRN4, STX16, STX16-NPEPL1, STX5, SUGP2, SUN1, SUPT16H, SUPT5H, SUPT6H, SUPT7L, SURF6, SYN3, SYNJ2, SYVN1, SZT2, TACC2, TACC3, TAF15, TAF1C, TAF1D, TAF4, TAOK2,
TATDN2, TBC1D14, TBC1D20, TBC1D22A, TBC1D22B, TBC1D4, TBC1D8, TBC1D9B, TBCD, TBL1XR1, TBX3, TCEA1, TCEAL4, TCERG1, TCF25, TCIRG1, TCOF1, TEAD4, TELO2, TENT4A, TERF2, TET1, TEX2, TEX264, TF,
TFB1M, TFRC, TGFB1, TGFBI, TGFBR2, TGIF2-RAB5IF, THAP7, THOC2, THOC5, THOP1, THRAP3, TIA1, TICRR, TIMCC, TIMELESS, TIMM13, TIMM29, TIMM44, TIMM50, TJP2, TKFC, TKT, TLE1, TLE3, TLK1,
TM4SF1, TM4SF5, TM7SF2, TMA7, TMC6, TMCC1, TMCO1, TMCO6, TMED4, TMEM123, TMEM141, TMEM161A, TMEM177, TMEM181, TMEM208, TMEM214, TMEM245, TMEM259, TMEM263, TMEM39A, TMEM51, TMEM63A, TMEM94, TMPO, TMUB1,
TNFAIP3, TNFRSF10B, TNFRSF10D, TNFRSF12A, TNFRSF19, TNIP1, TNKS2, TNPO1, TNPO2, TNRC18, TNRC6A, TNRC6B, TNS3, TOB1, TOMM20, TOMM40, TOMM6, TONSL, TOP1, TOP3B, TOX3, TP53I3, TPI1, TPM3, TPR,
TPTEP2-CSNK1E, TRA2A, TRA2B, TRAF2, TRAF4, TRAF7, TRAK1, TRAP1, TRAPPC12, TRAPPC14, TRAPPC4, TRIB1, TRIB3, TRIM11, TRIM13, TRIM24, TRIM26, TRIM27, TRIM28, TRIM38, TRIM44, TRIM47, TRIM71, TRIM8, TRIO,
TRIP10, TRMT1, TRMU, TRNAU1AP, TRPC4AP, TSC1, TSEN54, TSKU, TSPAN14, TSR1, TST, TTC3, TTC31, TTC38, TTI1, TTLL4, TTYH3, TUBB, TUBB4B, TUBG1, TUBGCP6, TUFM, TULP4, TUSC2, TXLNA,
TXNIP, TYMS, U2AF2, U2SURP, UBA3, UBAP2L, UBE2D2, UBE2F-SCLY, UBE2G2, UBE2M, UBE2O, UBE3C, UBFD1, UBN1, UBP1, UBR4, UBR5, UBTF, UBXN11, UBXN4, UHRF1, UHRF2, ULK1, UNC13D, UNC45A,
UNG, UNK, UPF1, UQCC6, UQCRC1, URB1, USP22, USP24, USP34, USP36, USP39, USP48, USP7, UTP20, UTP4, UTRN, VAC14, VAPA, VARS1, VARS2, VAV2, VCP, VDAC1, VEGFA, VGLL4,
VIL1, VIRMA, VPS16, VPS25, VPS4A, VPS52, VPS54, VWA1, VWCE, WDFY2, WDR1, WDR12, WDR27, WDR4, WDR43, WDR45B, WDR5, WDR55, WDR59, WDR6, WDR73, WDR74, WDR75, WDR90, WNK1,
WNK2, WNK4, WSB1, WTAP, WWC2, XBP1, XPO1, XRCC5, XYLB, YAP1, YBX3, YIPF4, YLPM1, YRDC, YTHDC1, YTHDF1, YTHDF2, YTHDF3, ZC3H14, ZC3H18, ZC3H7A, ZCCHC14, ZCCHC2, ZDHHC7, ZDHHC8,
ZFAND2A, ZFAND5, ZFAS1, ZFC3H1, ZFP36L1, ZFP36L2, ZFP90, ZFR, ZFTA, ZFX, ZGPAT, ZIM2, ZKSCAN1, ZKSCAN2, ZMIZ1, ZMYM3, ZMYND19, ZMYND8, ZNF142, ZNF217, ZNF219, ZNF276, ZNF282, ZNF331, ZNF445,
ZNF503, ZNF512, ZNF512B, ZNF513, ZNF516, ZNF587B, ZNF598, ZNF629, ZNF638, ZNF687, ZNF689, ZNF692, ZNF731P, ZNF747, ZNF764, ZNF771, ZNF775, ZNF780B, ZNF800, ZNFX1, ZNRF3, ZSCAN25, ZSWIM8, ZWINT
